Transcription factor: TCF23 (transcription factor 23)
Species: Homo sapiens
Database: ChEA3 tissue library, pancreas
Content: genes co-expressed with the factor in samples of this tissue

Co-expressed genes (300):
NANOG, CRX, TSPAN10, MRPS17P1, ZNF556, TMEM266, CFAP97D1, MORN3, ZNF665, C2orf92, AC073065.3, SAG, RP11-111M22.2, PPP5D1P, NPFFR1, KCNG4, ZBTB8B, CEACAM22P, CYP1A2, HYKK, ZNF891, CA5A, ZBTB8A, AP4S1, CFAP74,
TRIM73, CCL16, IGHVII-30-43, LRRC57, ATP1A4, ZNF713, CYP4F8, SLC52A1, ZNF383, IDO2, OR7D2, FCAR, MYCBPAP, ZNF70, EFCAB11, RPS6KA5, PAAF1, PSPN, HAMP, PDE6A, KIF6, KCTD19, PLEKHD1, PINLYP, C5AR2,
ADGRD2, DRAXIN, IL12RB1, ZNF527, ARSG, SPATA33, CTD-2521M24.4, FAM227A, RPLP0P2, TMEM116, DRC8, CCDC122, PCBD2, OPHN1, DNAAF1, FAM221A, AC156455.2, ZNF793, SLC25A45, SLC36A2, CRYBB2P1, CATSPERG, TSEN2, COLEC12, BORCS8,
CHST12, ABHD1, DAND5, USHBP1, SPRYD4, C1orf167, YWHAQP5, ZNF26, PLA2G2C, ZNF506, AC110926.4, MAS1, TMEM78, BCAS4, CTC-281F24.3, PCDHGA6, C4orf36, SEPTIN7P2, DLEU1, LYPD5, WNT9B, ADRA1A, HERC2P8, SFXN2, ADIPOQ,
ZNF716, ZC3H12D, NUPR1, SPN, SYNPO2L, C12orf76, RP11-153I24.5, PDZD7, PIGL, RYR3, RP11-286N22.8, GTF2IRD2, RP11-307A17.2, PRSS40A, RNF222, FBXW10, CCDC30, GYG2P1, SLC51A, HERC2P5, GPR37L1, ZNF273, TTC16, CATSPER2, LRRC2,
HINFP, SPATA21, PRSS27, SLC2A11, POU5F1B, CICP27, ZNF19, SLC35E3, ASB18, NUBPL, RP11-566K19.12, RNFT2, MOBP, TCEANC2, CD300LG, TVP23A, GPALPP1, DMAC2L, ZNF101, SLC13A4, CTC-539A10.7, C2orf81, TAF8, TRMT9B, ASPA,
RP11-551L14.4, MYLK3, ODF2L, CCDC27, TSLIG3C, RP11-229P13.2, TNFRSF9, LRTOMT, GABPB2, PXMP4, GRM6, EFHC1, MYO15A, GSTO2, NIBAN3, DFFB, AC111200.2, RP11-583F2.1, MRNIP, RILPL1, FBXW12, ZNF169, TMEM212, KLHL33, STMND1,
IZUMO2, STRC, RP11-809N15.3, RAD51D, SLC26A8, XKR5, P2RX5-TAX1BP3, RHBG, PABIR3, SPATA17, AC004813.1, SLC24A4, TRPV3, SLC1A6, LGSN, ZNF835, ASB3, KRT42P, ACBD7, PTCHD1, GLIPR1L2, NEK5, GPR82, TVP23C, CHRNB4,
HLA-DQA1, STAC2, RP11-124D2.7, CA6, XKR9, ZNF490, HELB, AMD1P4, TMEM192, IZUMO1, ZNF814, RP11-617J18.1, AC005154.7, TMC2, YIPF4, AL136097.1, PCDHGA8, NMNAT1, AF111168.1, ZBTB25, NPAP1, SCAND2P, ZNF791, CTC-479C5.12, WDR93,
SLC27A5, CASP16P, ZNF557, ACSF3, CSPG4P12, SIGLEC8, DOCK8-AS1, PRR23C, BNIP3P28, YAF2, POU5F2, NKAP, ZNF471, CTCFL, CYP3A43, CDC20B, SRARP, ZC3H8, LDHAL6CP, LINC03042, MPV17L, CFAP107, GRAMD4P3, CHRNA7, CACNB4,
LINC02210, FBXO24, LRRC74B, GSG1, NOPCHAP1, ISLR2, ZNF765, RP11-586D19.1, ZNF7, ZNF37BP, USP8, C12orf43, C5orf63, CCDC90B, ADAM32, ZNF674, ZNF382, GOLGA2P5, CFAP69, CORIN, AIPL1, HTN1, PCDH11Y, ETFB, ZNF8,
SLC5A5, LILRA2, ASTN2, WFDC1, SIGLEC10, LRRD1, SLITRK5, INO80C, GUSBP2, SPATA31A7, GSTZ1, XPNPEP3, ZBTB3, AP006285.1, AP006285.2, AGXT, ZNF347, CCNB3P1, FAM228B, KPNA5, AL353898.1, HMGB1P39, CTD-2206N4.4, NME7, INGX
